DISEASE OF ANATOMICAL ENTITY (part 1 of 3)
Homo sapiens, Enrichr library Jensen DISEASES Experimental 2025

Set type: genes associated with a disease
Resource: http://diseases.jensenlab.org/

Genes (9162):
A1CF A3GALT2 AAAS AADACL4 AAGAB AAK1 AAMDC AAMP AAR2 AARS2 AARSD1 AASS ABCA1 ABCA12 ABCA3 ABCA4 ABCA5 ABCA7 ABCB1 ABCB4 ABCB5 ABCB8 ABCB9 ABCC1 ABCC10
ABCC5 ABCC8 ABCC9 ABCF1 ABCG1 ABCG2 ABCG4 ABCG5 ABCG8 ABHD10 ABHD12 ABHD13 ABHD14A ABHD14B ABHD15 ABHD16A ABHD16B ABHD17C ABHD2 ABHD5 ABHD6 ABHD8 ABI1 ABI2 ABI3
ABI3BP ABITRAM ABL2 ABLIM2 ABLIM3 ABR ABRA ABRAXAS2 ABT1 ACAA2 ACACB ACAD10 ACAD11 ACADS ACADVL ACAN ACAP1 ACAP3 ACAT2 ACBD4 ACBD7 ACCS ACCSL ACD ACE
ACHE ACKR2 ACKR3 ACKR4 ACKR5 ACO1 ACO2 ACOT7 ACOT8 ACOX1 ACOX2 ACOXL ACP1 ACP4 ACP6 ACRBP ACSF3 ACSL1 ACSL6 ACSM1 ACSM2A ACSM2B ACSM3 ACSM4 ACSM5
ACSS2 ACTA2 ACTC1 ACTG1 ACTL6B ACTL7A ACTL7B ACTL9 ACTN1 ACTN2 ACTR10 ACTR1A ACTR2 ACTR3B ACTR5 ACTRT2 ACTRT3 ACVR1B ACVR2A ACVR2B ACVRL1 ACYP1 ACYP2 ADAD1 ADAM10
ADAM12 ADAM15 ADAM19 ADAM20 ADAM21 ADAM29 ADAM30 ADAM33 ADAMTS1 ADAMTS10 ADAMTS12 ADAMTS13 ADAMTS15 ADAMTS17 ADAMTS18 ADAMTS19 ADAMTS3 ADAMTS4 ADAMTS6 ADAMTS7 ADAMTS8 ADAMTS9 ADAMTSL1 ADAMTSL2 ADAMTSL3
ADAMTSL4 ADAMTSL5 ADAP1 ADAP2 ADAR ADARB1 ADCK5 ADCY1 ADCY3 ADCY4 ADCY5 ADCY6 ADCY7 ADCY9 ADCYAP1 ADCYAP1R1 ADD1 ADD2 ADGRA1 ADGRB2 ADGRB3 ADGRD1 ADGRD2 ADGRE5 ADGRG1
ADGRG3 ADGRG5 ADGRG6 ADGRL2 ADGRL3 ADGRV1 ADH1A ADH1B ADH1C ADH6 ADH7 ADI1 ADIPOQ ADIPOR1 ADIRF ADM ADM2 ADM5 ADNP ADNP2 ADO ADORA1 ADORA2A ADPGK ADPRH
ADPRM ADRA1B ADRB1 ADRB2 ADRM1 ADSL ADSS1 AEBP1 AEBP2 AEN AFAP1 AFAP1L1 AFDN AFF1 AFF3 AFF4 AFM AFP AFTPH AGAP3 AGAP5 AGBL2 AGBL3 AGBL4 AGER
AGFG1 AGK AGMAT AGMO AGO2 AGO3 AGPAT1 AGPAT3 AGPAT4 AGPAT5 AGR3 AGRN AGT AGTR2 AGTRAP AGXT AHCY AHCYL1 AHCYL2 AHDC1 AHI1 AHNAK AHNAK2 AHR AIDA
AIF1 AIF1L AIFM3 AIM2 AIRE AJUBA AK1 AK5 AKAP1 AKAP11 AKAP12 AKAP13 AKAP5 AKAP6 AKAP9 AKIP1 AKIRIN1 AKNA AKR1A1 AKR1B1 AKR1B10 AKR1B15 AKR1E2 AKT1 AKT3
AKTIP ALAS1 ALAS2 ALB ALCAM ALDH18A1 ALDH1A2 ALDH1A3 ALDH1L1 ALDH2 ALDH7A1 ALDH9A1 ALDOA ALG1 ALG11 ALG12 ALG2 ALG5 ALG9 ALK ALKAL2 ALKBH5 ALLC ALOX15 ALOX5
ALPG ALPI ALPK1 ALPK2 ALPK3 ALPL ALPP ALS2CL ALX3 ALX4 AMACR AMBN AMBP AMBRA1 AMDHD1 AMDHD2 AMELX AMFR AMH AMHR2 AMIGO3 AMPD2 AMPD3 AMT AMTN
AMY1C AMZ1 ANAPC1 ANAPC10 ANAPC11 ANAPC2 ANGPT1 ANGPT2 ANGPT4 ANGPTL1 ANGPTL2 ANGPTL3 ANGPTL4 ANGPTL5 ANGPTL7 ANGPTL8 ANHX ANK2 ANKAR ANKH ANKHD1 ANKLE1 ANKLE2 ANKMY1 ANKMY2
ANKRA2 ANKRD11 ANKRD13B ANKRD16 ANKRD17 ANKRD26 ANKRD27 ANKRD28 ANKRD29 ANKRD30A ANKRD33 ANKRD33B ANKRD35 ANKRD37 ANKRD44 ANKRD46 ANKRD50 ANKRD52 ANKRD54 ANKRD55 ANKRD6 ANKRD60 ANKRD63 ANKRD65 ANKS1A
ANKS6 ANKUB1 ANLN ANO1 ANO10 ANO2 ANO6 ANO7 ANO8 ANP32A ANP32B ANP32E ANPEP ANTKMT ANTXR1 ANXA11 ANXA13 ANXA3 ANXA4 ANXA6 ANXA9 AOAH AOC1 AOPEP AP1G1
AP1M1 AP1M2 AP2A1 AP2A2 AP3B1 AP3D1 AP3S2 AP4B1 AP4M1 AP5B1 AP5Z1 APBB1 APBB2 APBB3 APC APEH APELA APEX1 APEX2 APH1A APH1B APIP APLF APLP1 APOA1
APOA2 APOA4 APOA5 APOB APOBEC2 APOBEC3D APOBEC3F APOBEC3G APOBEC3H APOBEC4 APOBR APOC1 APOC2 APOC3 APOC4 APOE APOF APOH APOL1 APOL2 APOL3 APOL4 APOLD1 APOM APP
APRT APTX AQP1 AQP10 AQP12A AQP12B AQP2 AQP3 AQP5 AQP6 AQP7 AQP9 AR ARAP1 ARAP2 ARC ARCN1 AREG AREL1 ARF1 ARF3 ARF5 ARFGAP1 ARFGAP2 ARFGEF2
ARFRP1 ARHGAP1 ARHGAP10 ARHGAP11A ARHGAP15 ARHGAP20 ARHGAP21 ARHGAP26 ARHGAP27 ARHGAP28 ARHGAP29 ARHGAP31 ARHGAP32 ARHGAP33 ARHGAP4 ARHGAP40 ARHGAP42 ARHGAP44 ARHGAP45 ARHGAP6 ARHGAP9 ARHGDIB ARHGDIG ARHGEF10L ARHGEF12
ARHGEF16 ARHGEF17 ARHGEF18 ARHGEF19 ARHGEF2 ARHGEF26 ARHGEF28 ARHGEF3 ARHGEF37 ARHGEF38 ARHGEF39 ARHGEF4 ARHGEF40 ARHGEF5 ARHGEF6 ARID1A ARID3A ARID3B ARID3C ARID4A ARID5B ARIH2 ARL14 ARL14EP ARL15
ARL16 ARL17A ARL17B ARL2 ARL3 ARL4C ARL5A ARL6IP4 ARL6IP5 ARL8A ARMC10 ARMC12 ARMC2 ARMC6 ARMC7 ARMC8 ARMC9 ARMH3 ARMH4 ARMS2 ARNT ARNT2 ARPC2 ARPC5 ARPC5L
ARPIN ARRB2 ARRDC2 ARRDC3 ARRDC5 ARSA ARSG ARSI ARSJ ARSK ART4 ARVCF AS3MT ASAH1 ASAH2B ASAP2 ASB1 ASB10 ASB13 ASB3 ASCC1 ASCC2 ASCC3 ASCL2 ASCL5
ASH1L ASH2L ASIC1 ASIC2 ASIC3 ASIC4 ASIC5 ASIP ASNSD1 ASPDH ASPHD1 ASPM ASPRV1 ASPSCR1 ASS1 ASTN2 ASXL1 ASXL2 ASXL3 ASZ1 ATAD2B ATAD3B ATAD3C ATAD5 ATAT1
ATE1 ATF1 ATF3 ATF6 ATF6B ATF7 ATF7IP ATF7IP2 ATG10 ATG13 ATG14 ATG16L1 ATG16L2 ATG2A ATG3 ATG4B ATG4D ATG5 ATG7 ATG9B ATIC ATL1 ATM ATN1 ATOH7
ATP10B ATP10D ATP11A ATP11B ATP12A ATP13A1 ATP13A2 ATP13A4 ATP13A5 ATP1B1 ATP1B2 ATP1B3 ATP2A1 ATP2A2 ATP2A3 ATP2B1 ATP2B4 ATP2C1 ATP2C2 ATP5F1B ATP5F1C ATP5MC1 ATP5MC2 ATP5MGL ATP5PO
ATP6AP1 ATP6V0A1 ATP6V0A2 ATP6V0A4 ATP6V0C ATP6V0E1 ATP6V1B1 ATP6V1C2 ATP6V1F ATP6V1G2 ATP6V1G3 ATP7B ATP8B1 ATP8B2 ATP8B4 ATP9A ATP9B ATPAF1 ATPAF2 ATRN ATRNL1 ATXN1 ATXN10 ATXN1L ATXN2
ATXN2L ATXN3 ATXN7L1 AUH AURKAIP1 AURKC AUTS2 AVL9 AVPR2 AXDND1 AXIN1 AXIN2 AXL AZGP1 AZIN2 AZU1 B3GALT1 B3GALT4 B3GALT6 B3GAT1 B3GAT3 B3GLCT B3GNT2 B3GNT3 B3GNT4
B3GNT8 B4GALNT2 B4GALNT3 B4GALNT4 B4GALT1 B4GALT3 B4GALT4 B4GAT1 B9D2 BABAM1 BABAM2 BACE1 BACE2 BACH1 BACH2 BAD BAG1 BAG2 BAG3 BAG4 BAG5 BAG6 BAHCC1 BAHD1 BAIAP2
BAIAP2L1 BAIAP2L2 BAK1 BANF1 BANF2 BANK1 BANP BARD1 BARX1 BARX2 BASP1 BATF BATF2 BATF3 BAZ1A BAZ1B BAZ2A BAZ2B BBIP1 BBS12 BBS4 BBS5 BBS7 BBS9 BBX
BCAM BCAP29 BCAR1 BCAR3 BCAS1 BCAS3 BCAS4 BCAT2 BCHE BCKDHA BCKDHB BCKDK BCL11A BCL11B BCL2 BCL2L1 BCL2L11 BCL2L12 BCL2L13 BCL2L15 BCL2L2 BCL2L2-PABPN1 BCL6 BCL7A BCL7B
BCL7C BCL9 BCL9L BDH2 BDNF BECN2 BEGAIN BEND5 BEST1 BEST3 BET1L BFSP1 BGLAP BHLHA15 BHLHA9 BHLHE40 BHLHE41 BICC1 BICD1 BICD2 BICRA BID BIK BIN1 BIN3
BLK BLM BLOC1S1 BLOC1S2 BLOC1S3 BLOC1S5 BLVRB BLZF1 BMERB1 BMF BMP1 BMP2 BMP3 BMP4 BMP5 BMP6 BMP7 BMP8A BMPER BMPR1B BNC2 BNIP1 BNIP2 BNIP5 BNIPL
BOC BOD1 BOK BOLA1 BOLA2B BOLL BOP1 BORCS5 BORCS7 BORCS8 BPI BPIFA2 BPIFB2 BPIFB3 BPIFB4 BPIFB6 BPTF BRAP BRAT1 BRCA1 BRCA2 BRCC3 BRD2 BRD3OS BRD7
BRD8 BRDT BRI3 BRICD5 BRIP1 BRMS1 BROX BRS3 BRSK1 BRSK2 BRWD1 BSN BSND BSPH1 BST2 BTBD1 BTBD16 BTBD8 BTBD9 BTC BTD BTG4 BTLA BTN1A1 BTN2A1
BTN2A2 BTN3A1 BTN3A2 BTN3A3 BTNL2 BTRC BUB1 BUB1B BUD13 BUD23 BZW2 C10orf105 C10orf143 C10orf53 C10orf71 C11orf21 C11orf24 C11orf42 C11orf65 C11orf68 C11orf98 C12orf42 C12orf43 C12orf57 C12orf60
C12orf71 C12orf75 C14orf39 C14orf93 C15orf40 C16orf86 C16orf89 C16orf95 C17orf107 C17orf113 C17orf58 C17orf67 C18orf54 C19orf12 C19orf33 C19orf38 C19orf47 C19orf85 C1D C1GALT1 C1GALT1C1L C1orf105 C1orf115 C1orf116 C1orf122
C1orf141 C1orf159 C1orf167 C1orf185 C1orf198 C1orf210 C1orf226 C1orf35 C1orf53 C1orf54 C1orf56 C1orf74 C1QBP C1QL1 C1QL4 C1QTNF12 C1QTNF2 C1QTNF3 C1QTNF4 C1QTNF6 C1QTNF7 C1QTNF9 C1QTNF9B C1R C1RL
C1S C2 C20orf144 C20orf173 C20orf203 C20orf204 C21orf58 C22orf15 C22orf31 C22orf42 C2CD2L C2CD4D C2orf68 C2orf69 C2orf80 C3 C3orf62 C4A C4B C4BPA C4BPB C4orf17 C4orf36 C4orf51 C4orf54
C5 C5orf15 C5orf34 C5orf46 C5orf47 C5orf52 C6orf118 C6orf132 C6orf136 C6orf15 C6orf47 C6orf89 C7orf33 C8B C8orf34 C8orf74 C8orf89 C9 C9orf152 C9orf40 C9orf72 C9orf78 CA10 CA11 CA12
CA14 CA5A CA9 CABCOCO1 CABIN1 CABLES2 CABS1 CABYR CACFD1 CACHD1 CACNA1A CACNA1D CACNA1I CACNA1S CACNA2D1 CACNA2D2 CACNA2D3 CACNB2 CACNB3 CACNB4 CACTIN CACYBP CADM1 CADM2 CADM3
CADPS2 CAGE1 CALCA CALCB CALCOCO1 CALCOCO2 CALCRL CALD1 CALHM1 CALHM2 CALHM4 CALHM5 CALHM6 CALM3 CALML3 CALML6 CALU CAMK1D CAMK1G CAMK2A CAMK2D CAMK2G CAMK2N1 CAMK4 CAMKK1
CAMKMT CAMKV CAMP CAMSAP2 CAMTA1 CAMTA2 CAND2 CAPG CAPN1 CAPN10 CAPN11 CAPN13 CAPN14 CAPN9 CAPRIN2 CAPS CAPSL CAPZA1 CAPZA2 CAPZA3 CAPZB CARD11 CARD14 CARD18 CARD6
CARD9 CARF CARM1 CARMIL1 CARMIL2 CARS1 CARS2 CARTPT CASC3 CASKIN1 CASKIN2 CASP10 CASP3 CASP6 CASP7 CASP8 CASP9 CASQ2 CASR CAST CASTOR1 CASZ1 CATIP CATSPER1 CATSPER2
CATSPER3 CATSPERB CATSPERD CATSPERG CATSPERH CATSPERQ CATSPERT CATSPERZ CAV1 CAV2 CAVIN1 CAVIN2 CAVIN3 CBFA2T2 CBFA2T3 CBLB CBLC CBLL1 CBLN1 CBLN2 CBR1 CBR3 CBR4 CBX1 CBX2
CBX3 CBX4 CBX5 CBX7 CBX8 CBY1 CC2D1A CC2D2A CC2D2B CCDC102A CCDC110 CCDC116 CCDC117 CCDC12 CCDC121 CCDC122 CCDC134 CCDC136 CCDC137 CCDC138 CCDC141 CCDC146 CCDC148 CCDC154 CCDC157
CCDC158 CCDC159 CCDC163 CCDC167 CCDC169 CCDC17 CCDC170 CCDC171 CCDC172 CCDC178 CCDC18 CCDC181 CCDC187 CCDC192 CCDC194 CCDC195 CCDC3 CCDC30 CCDC32 CCDC33 CCDC38 CCDC54 CCDC57 CCDC6 CCDC62
CCDC63 CCDC68 CCDC69 CCDC7 CCDC71 CCDC71L CCDC77 CCDC78 CCDC8 CCDC80 CCDC82 CCDC85B CCDC85C CCDC88B CCDC88C CCDC91 CCDC92 CCDC97 CCDC9B CCHCR1 CCKBR CCL1 CCL11 CCL13 CCL19
CCL2 CCL20 CCL21 CCL27 CCL28 CCL7 CCL8 CCM2 CCN3 CCN4 CCNA2 CCNB1IP1 CCNB2 CCND1 CCND2 CCND3 CCNE1 CCNE2 CCNF CCNH CCNI2 CCNL1 CCNL2 CCNY CCR1
CCR10 CCR2 CCR3 CCR4 CCR5 CCR6 CCR7 CCR8 CCR9 CCRL2 CCSER1 CCT2 CCT3 CCT6A CCT8 CD109 CD14 CD151 CD160 CD163 CD163L1 CD164L2 CD2 CD200 CD200R1
CD200R1L CD207 CD226 CD244 CD247 CD248 CD27 CD274 CD28 CD2BP2 CD300LG CD302 CD320 CD34 CD3D CD3E CD3G CD4 CD40 CD40LG CD44 CD46 CD5 CD58 CD6
CD63 CD68 CD69 CD80 CD81 CD83 CD84 CD86 CD9 CD93 CDC123 CDC14C CDC16 CDC20 CDC23 CDC25A CDC27 CDC37 CDC42 CDC42BPA CDC42BPB CDC42BPG CDC42EP3 CDC42EP5 CDC42SE1
CDC42SE2 CDC50A CDC50B CDC5L CDC7 CDCA2 CDCA3 CDCA4 CDCA5 CDCA7 CDCA7L CDCA8 CDCP2 CDH1 CDH10 CDH11 CDH13 CDH15 CDH17 CDH2 CDH22 CDH23 CDH3 CDH4 CDH6
CDH9 CDHR3 CDHR4 CDHR5 CDIPT CDK10 CDK12 CDK14 CDK15 CDK18 CDK2 CDK2AP1 CDK3 CDK5 CDK5R1 CDK5R2 CDK5RAP1 CDK5RAP2 CDK5RAP3 CDK6 CDK8 CDKAL1 CDKL1 CDKL2 CDKN1A
CDKN1B CDKN1C CDKN2A CDKN2B CDKN2C CDKN2D CDON CDT1 CDX1 CDX2 CDYL CDYL2 CEACAM21 CEBPA CEL CELA2A CELA2B CELA3A CELA3B CELF1 CELF2 CELF3 CELF4 CELSR2 CELSR3
CEMIP CEMP1 CEND1 CENPA CENPE CENPK CENPM CENPO CENPP CENPS CENPT CENPU CENPVL3 CENPW CENPX CEP112 CEP120 CEP128 CEP131 CEP135 CEP152 CEP164 CEP170 CEP170B CEP19
CEP250 CEP295NL CEP350 CEP41 CEP57 CEP57L1 CEP68 CEP70 CEP72 CEP76 CEP85L CEP89 CEP97 CEPT1 CER1 CERKL CERS2 CERS5 CERS6 CETN1 CETP CFAP100 CFAP157 CFAP161 CFAP20
CFAP221 CFAP299 CFAP300 CFAP36 CFAP410 CFAP44 CFAP47 CFAP53 CFAP65 CFAP74 CFAP97D1 CFAP97D2 CFB CFD CFDP1 CFH CFHR1 CFHR2 CFHR3 CFHR4 CFHR5 CFI CFL1 CFL2 CFLAR
CFTR CGA CGNL1 CH25H CHADL CHAF1A CHAF1B CHAMP1 CHAT CHCHD1 CHCHD10 CHCHD2 CHCHD4 CHCHD5 CHD1 CHD3 CHD4 CHD5 CHD7 CHDH CHEK2 CHFR CHGA CHGB CHI3L2
CHIA CHIC2 CHID1 CHKB CHMP1A CHMP2A CHMP2B CHMP3 CHMP4A CHMP4B CHMP4C CHMP5 CHMP7 CHN2 CHP1 CHP2 CHPF2 CHRAC1 CHRDL2 CHRM2 CHRM3 CHRM4 CHRNA1 CHRNA2 CHRNA3
CHRNA4 CHRNA5 CHRNA9 CHRNB1 CHRNB2 CHRNB4 CHRNE CHST1 CHST12 CHST14 CHST3 CHST5 CHST6 CHST9 CHSY1 CHSY3 CHTF18 CHUK CIAO3 CIART CIB1 CIB4 CIC CIDEB CIITA
CILP2 CIP2A CIPC CIROZ CISD1 CISD2 CISD3 CIT CITED1 CKAP2L CKAP5 CKB CKM CKMT1A CKS1B CLASP1 CLBA1 CLCN6 CLCN7 CLCNKA CLCNKB CLDN10 CLDN11 CLDN14 CLDN17
CLDN2 CLDN23 CLDN25 CLDN7 CLEC16A CLEC18A CLEC2B CLEC2D CLEC2L CLEC3A CLEC4C CLEC4F CLEC5A CLIC1 CLIC2 CLIC4 CLIC5 CLIC6 CLIP1 CLIP4 CLK2 CLK3 CLK4 CLN3 CLN6
CLNK CLOCK CLPS CLPSL1 CLPSL2 CLPTM1 CLPTM1L CLRN1 CLRN2 CLSTN1 CLSTN3 CLTC CLU CLUH CLUL1 CMAS CMC1 CMC4 CMIP CMPK1 CMSS1 CMTM5 CMTR1 CNEP1R1 CNGA1
CNGA4 CNGB1 CNIH2 CNN2 CNNM2 CNOT10 CNOT2 CNOT3 CNOT4 CNPPD1 CNPY2 CNPY4 CNRIP1 CNTF CNTFR CNTN1 CNTN2 CNTN5 CNTNAP1 CNTNAP2 CNTNAP5 CNTRL CNTROB COA7 COA8
COASY COBL COBLL1 COCH COG2 COG5 COG6 COG7 COL10A1 COL11A1 COL11A2 COL14A1 COL15A1 COL16A1 COL17A1 COL20A1 COL21A1 COL22A1 COL23A1 COL24A1 COL27A1 COL2A1 COL4A1 COL4A2 COL4A3
COL4A4 COL5A2 COL6A1 COL6A2 COL6A3 COL6A5 COL6A6 COL7A1 COL8A1 COL8A2 COLEC10 COLEC11 COLEC12 COLGALT1 COLGALT2 COLQ COMMD1 COMMD10 COMMD7 COMMD9 COMP COMT COP1 COPB2 COPG2
COPRS COPS2 COPS4 COPS5 COPS6 COPS7A COPS7B COPS8 COPZ2 COQ10A COQ10B COQ7 COQ8B CORIN CORO1A CORO1C CORO2B CORO6 CORO7 CORT COTL1 COX10 COX11 COX14 COX15
COX16 COX17 COX18 COX19 COX4I1 COX4I2 COX5A COX6A2 COX6B2 COX6C COX7A2 COX7A2L COXFA4L2 COXFA4L3 CPA1 CPA2 CPA4 CPA5 CPAMD8 CPEB4 CPED1 CPLANE1 CPLANE2 CPLX3 CPLX4
CPN1 CPNE1 CPNE2 CPNE4 CPNE5 CPNE7 CPQ CPS1 CPSF2 CPSF6 CPSF7 CPT1B CPT1C CPTP CPVL CPZ CR1 CR1L CR2 CRABP1 CRACR2A CRACR2B CRADD CRAMP1 CRB1
CRBN CRCT1 CREB3 CREB3L1 CREB3L3 CREB3L4 CREB5 CREBBP CREBL2 CREBRF CREG1 CRELD2 CREM CRHR1 CRIM1 CRIP3 CRISPLD2 CRK CRKL CRLF1 CRLF3 CRLS1 CRNN CROCC CROCC2
CROT CRPPA CRTAC1 CRTAP CRTC1 CRTC2 CRTC3 CRX CRY1 CRY2 CRYBA2 CRYBG1 CRYGA CRYGB CRYGC CRYGD CRYL1 CRYZL1 CS CSDC2 CSF1 CSF2 CSF2RB CSF3 CSK
CSKMT CSMD1 CSMD2 CSMD3 CSN3 CSNK1A1 CSNK1D CSNK2A2 CSNK2B CST6 CSTA CSTF2T CT83 CTAGE1 CTBP2 CTDNEP1 CTDSP1 CTF1 CTH CTIF CTLA4 CTNNA2 CTNNA3 CTNNAL1 CTNNB1
CTNND1 CTPS1 CTR9 CTRB1 CTRB2 CTRC CTRL CTSA CTSB CTSD CTSE CTSG CTSH CTSK CTSS CTSW CTSZ CTTN CTTNBP2 CTTNBP2NL CTU2 CTXN3 CTXND2 CUEDC2 CUL1
CUL2 CUL4A CUL9 CUTA CUTC CUX1 CUX2 CWC22 CWC27 CWF19L1 CWH43 CX3CR1 CXCL1 CXCL12 CXCL3 CXCL5 CXCL6 CXCL8 CXCR1 CXCR2 CXCR4 CXCR5 CXorf65 CXXC1 CXXC4
CYB561 CYB561D2 CYB5B CYB5D1 CYB5R1 CYB5R2 CYB5R3 CYB5R5 CYC1 CYFIP2 CYLD CYP11A1 CYP11B1 CYP11B2 CYP17A1 CYP19A1 CYP1A1 CYP1A2 CYP1B1 CYP20A1 CYP21A2 CYP24A1 CYP26A1 CYP26C1 CYP27A1
CYP27C1 CYP2A13 CYP2A6 CYP2A7 CYP2B6 CYP2F1 CYP2S1 CYP2W1 CYP46A1 CYP4A22 CYP4V2 CYP7A1 CYP8B1 CYREN CYS1 CYSLTR1 CYSRT1 CYSTM1 CYTH1 CYTH4 CYTL1 CYYR1 D2HGDH DAB1 DAB2
DAB2IP DACT1 DACT3 DAG1 DAGLA DAGLB DALRD3 DAP DAPK1 DAPK2 DAPK3 DAPP1 DAW1 DAXX DAZL DBH DBN1 DBNDD1 DBNL DBP DCAF1 DCAF11 DCAF12 DCAF12L2 DCAF15
DCAF16 DCAF4 DCAF4L2 DCAF5 DCAF7 DCAKD DCBLD1 DCBLD2 DCC DCDC1 DCDC2C DCHS2 DCK DCLK1 DCLK2 DCLRE1A DCLRE1B DCP1A DCP2 DCPH1 DCPS DCST1 DCST2 DCSTAMP DCTN2
DCTN3 DCTN4 DCTPP1 DCUN1D1 DCUN1D3 DCXR DDA1 DDAH2 DDB2 DDC DDHD1 DDHD2 DDI1 DDI2 DDIT3 DDIT4L DDN DDR1 DDR2 DDX1 DDX10 DDX17 DDX18 DDX20 DDX23
DDX28 DDX39A DDX39B DDX47 DDX52 DDX59 DDX6 DEAF1 DECR2 DEDD DEDD2 DEF8 DEFA1 DEFA1B DEFA3 DEFA4 DEFA5 DEFA6 DEFB1 DEFB112 DEFB118 DEFB119 DEFB121 DEFB123 DEFB124
DEFB134 DEFB135 DEFB136 DEK DEMA1 DENND11 DENND1A DENND1B DENND2A DENND2B DENND2D DENND3 DENND4B DENND5A DENND6A DENND6B DENR DEPDC5 DEPDC7 DEPTOR DERL3 DES DEXI DFFA DGAT1
DGKA DGKB DGKD DGKE DGKG DGKH DGKQ DGKZ DGLUCY DHCR24 DHDDS DHH DHODH DHPS DHRS1 DHRS11 DHRS3 DHRS9 DHTKD1 DHX15 DHX16 DHX33 DHX35 DHX36 DHX37
DHX38 DHX58 DHX8 DIABLO DIAPH2 DIAPH3 DIP2A DIP2B DIP2C DIPK1A DIS3L DIS3L2 DISP2 DKK2 DKK3 DLC1 DLD DLEU7 DLG1 DLG2 DLG4 DLG5 DLK1 DLK2 DLST
DLX1 DLX2 DMAC1 DMAC2 DMBT1 DMBX1 DMC1 DMD DMP1 DMPK DMRT1 DMRT2 DMRT3 DMRTA1 DMRTA2 DMTN DMWD DNAAF5 DNAH1 DNAH10 DNAH11 DNAH2 DNAH5 DNAI1 DNAJA3
DNAJB1 DNAJB14 DNAJB4 DNAJB8 DNAJC1 DNAJC10 DNAJC11 DNAJC12 DNAJC13 DNAJC14 DNAJC16 DNAJC18 DNAJC2 DNAJC22 DNAJC25 DNAJC27 DNAJC28 DNAJC30 DNAJC4 DNAJC5 DNAJC6 DNAJC7 DNAL4 DNALI1 DNASE1L1
DNASE1L2 DNASE1L3 DNER DNLZ DNM1L DNM2 DNM3 DNMBP DNMT1 DNMT3A DNMT3B DNMT3L DNPEP DNPH1 DOC2A DOCK10 DOCK2 DOCK5 DOCK6 DOCK7 DOCK8 DOCK9 DOHH DOK2 DOK6
DOK7 DONSON DOP1A DOP1B DOT1L DPAGT1 DPCD DPEP1 DPEP2 DPEP2NB DPEP3 DPF1 DPF3 DPH1 DPM1 DPM2 DPM3 DPP4 DPP6 DPP7 DPP9 DPT DPY19L3 DPY19L4 DPY30
DPYD DPYS DPYSL3 DR1 DRAM1 DRAM2 DRAP1 DRAXIN DRC11 DRC11L DRC2 DRC3 DRC4 DRC5 DRC7 DRD2 DRD4 DRG1 DRG2 DRGX DSCAM DSCC1 DSE DSP DST
DSTN DSTYK DTHD1 DTNB DTWD1 DTX4 DTYMK DUS1L DUS2 DUS3L DUS4L DUSP1 DUSP12 DUSP16 DUSP18 DUSP22 DUSP28 DUSP3 DUSP5 DUSP7 DUSP8 DUT DUXA DVL1 DVL2
DVL3 DXO DYDC2 DYM DYNC1H1 DYNC1I1 DYNC2H1 DYNC2LI1 DYNLRB2 DYNLT1 DYRK1A DYRK1B DYRK3 DYSF DZIP1 DZIP3 E2F1 E2F2 E2F4 E2F6 E4F1 EAF1 EAF2 EBF1 EBF2
EBF3 EBLN1 EBNA1BP2 EBPL ECEL1 ECHDC1 ECHDC3 ECI1 ECM1 ECRG4 ECSCR ECSIT ECT2 EDA EDAR EDARADD EDC3 EDC4 EDDM13 EDEM2 EDIL3 EDN3 EDNRA EEF1A2 EEF1AKMT2
EEF1E1 EEF1G EEF2 EEFSEC EEPD1 EFCAB11 EFCAB13 EFCAB14 EFCAB5 EFCAB8 EFCAB9 EFEMP1 EFEMP2 EFHC1 EFHD1 EFHD2 EFNA1 EFNA3 EFNA4 EFNB3 EFR3B EFS EFTUD2 EGF EGFL8
EGFR EGLN2 EGLN3 EGR2 EGR3 EHBP1 EHBP1L1 EHD1 EHD2 EHD3 EHF EHMT2 EIF1 EIF1AD EIF2AK2 EIF2AK4 EIF2B2 EIF2B4 EIF2B5 EIF2S2 EIF2S3B EIF3C EIF3CL EIF3E EIF3F
EIF3H EIF3L EIF3M EIF4A1 EIF4A3 EIF4B EIF4E2 EIF4E3 EIF4EBP3 EIF4G2 EIF4H EIF5 EIF5A EIF6 ELAC1 ELANE ELAVL3 ELAVL4 ELF1 ELFN1 ELFN2 ELK3 ELK4 ELL ELL2
ELL3 ELMO1 ELMO3 ELMOD3 ELN ELOVL1 ELOVL3 ELP1 ELP2 ELP3 ELP5 EMB EMC10 EMC2 EMC8 EMC9 EMCN EMD EMG1 EMID1 EMILIN3 EML1 EML2 EML3 EML4
EML6 EMP2 EMSY EN1 ENDOG ENDOU ENG ENGASE ENHO ENKD1 ENO2 ENO3 ENO4 ENOSF1 ENOX1 ENPEP ENPP6 ENPP7 ENSA ENTHD1 ENTPD1 ENTPD3 ENTPD6 ENTPD7 ENTPD8
ENTR1 EOMES EP300 EPAS1 EPB41L1 EPB41L3 EPB41L4A EPC1 EPDR1 EPG5 EPHA10 EPHA2 EPHA3 EPHA7 EPHB1 EPHB4 EPHB6 EPHX2 EPHX4 EPM2AIP1 EPO EPOP EPOR EPPK1 EPRS1
EPS15 EPS15L1 EPS8L1 EPS8L2 EPS8L3 EQTN ERAP1 ERAP2 ERBB2 ERBB3 ERBB4 ERC1 ERC2 ERCC6 ERCC6L ERCC6L2 ERF ERG ERG28 ERGIC1 ERI1 ERI2 ERICH4 ERICH6 ERLIN1
ERO1B ERP27 ERP29 ERRFI1 ESCO2 ESF1 ESPL1 ESR1 ESR2 ESRP1 ESRRA ESRRG ESYT1 ESYT2 ESYT3 ETAA1 ETFA ETNK2 ETS1 ETS2 ETV1 ETV3 ETV3L ETV4 ETV5
ETV7 EVI2A EVI2B EVI5 EVL EVPL EVX1 EVX2 EWSR1 EXD1 EXD3 EXO1 EXOC1 EXOC1L EXOC2 EXOC3 EXOC3L2 EXOC3L4 EXOC6 EXOG EXOSC10 EXOSC2 EXOSC4 EXOSC5 EXOSC9
EXPH5 EXT1 EXT2 EXTL3 EYA1 EYA2 EYA4 EZH1 EZH2 EZHIP EZR F10 F11 F12 F13B F2 F5 F7 F8 F9 FA2H FAABTP FAAP100 FAAP24 FABP6
FABP7 FADD FADS1 FADS2 FADS3 FAF1 FAIM2 FAM107A FAM110A FAM110B FAM110C FAM111A FAM111B FAM114A1 FAM114A2 FAM117A FAM117B FAM120A FAM120AOS FAM131C FAM133B FAM135A FAM135B FAM13A FAM13B
FAM149A FAM151B FAM156A FAM156B FAM162A FAM163B FAM167A FAM168A FAM168B FAM170B FAM171A1 FAM171A2 FAM171B FAM177A1 FAM177B FAM180B FAM181B FAM184A FAM184B FAM185A FAM187A FAM187B FAM193A FAM194C FAM20A
FAM20B FAM20C FAM219A FAM219B FAM220A FAM221B FAM227A FAM227B FAM234A FAM240A FAM25A FAM3A FAM3B FAM3C FAM3D FAM50A FAM53A FAM53B FAM76B FAM89B FAM91A1 FAM9B FANCA FANCC FANCI
FANCL FAP FAR2 FARP1 FARP2 FAS FASLG FASN FASTK FASTKD4 FAT3 FAT4 FAU FBF1 FBH1 FBL FBLIM1 FBLN7 FBN1 FBN2 FBP1 FBRS FBRSL1 FBXL13 FBXL15
FBXL16 FBXL17 FBXL18 FBXL19 FBXL22 FBXL5 FBXL6 FBXO16 FBXO22 FBXO24 FBXO32 FBXO34 FBXO38 FBXO42 FBXO43 FBXO45 FBXO46 FBXO48 FBXW11 FBXW2 FBXW8 FBXW9 FCAR FCER1G FCF1
FCGR2A FCGR2B FCGR3A FCGR3B FCGRT FCHO1 FCHO2 FCHSD2 FCN3 FCRL1 FCRL2 FCRL3 FCRL4 FCRL5 FCRLA FCRLB FDCSP FDFT1 FDPS FDX1 FDX2 FECH FEM1A FEM1B FEN1
FER FERD3L FERMT1 FERMT2 FERMT3 FES FEV FEZ1 FEZ2 FEZF1 FGA FGB FGD1 FGD2 FGD4 FGD5 FGD6 FGF1 FGF10 FGF11 FGF17 FGF18 FGF19 FGF20 FGF21
FGF23 FGF3 FGF4 FGF5 FGF7 FGF8 FGFBP1 FGFBP2 FGFR1 FGFR1OP2 FGFR2 FGFR3 FGFR4 FGFRL1 FGG FGGY FGL1 FGR FHAD1 FHIT FHL3 FHL5 FHOD1 FHOD3 FIBP
FICD FIGLA FIGN FILIP1 FILIP1L FIMP1 FIP1L1 FITM1 FKBP10 FKBP11 FKBP14 FKBP2 FKBP5 FKBP7 FKBP8 FKBPL FKRP FKTN FLACC1 FLAD1 FLG FLG2 FLI1 FLII FLNA
FLNB FLNC FLOT1 FLT1 FLT3 FLT3LG FLVCR2 FMN1 FMN2 FMNL1 FMNL2 FMO1 FMO4 FN1 FNBP1 FNBP1L FNBP4 FNDC1 FNDC11 FNDC3A FNDC3B FNDC4 FNTB FOLH1 FOS
FOSL1 FOSL2 FOXA1 FOXA2 FOXA3 FOXC1 FOXC2 FOXD2 FOXD3 FOXE1 FOXE3 FOXF1 FOXF2 FOXI3 FOXK1 FOXL1 FOXL2 FOXL2NB FOXN3 FOXN4 FOXO1 FOXO4 FOXO6 FOXP1 FOXP2
FOXP4 FOXQ1 FOXR1 FPR1 FPR2 FPR3 FRAS1 FREM1 FRK FRMD1 FRMD3 FRMD4A FRMD4B FRMD6 FRMD8 FRMPD2 FRRS1 FRS2 FRS3 FRY FSBP FSCN2 FSCN3 FSD1 FSD1L
FSHB FSHR FSIP1 FST FSTL4 FTCD FTCDNL1 FTH1 FTHL17 FTMT FTO FUBP1 FUBP3 FUCA2 FUNDC2 FURIN FUS FUT1 FUT2 FUT3 FUT5 FUT6 FXR2 FXYD1 FXYD3
FXYD5 FXYD7 FYB1 FYN FZD10 FZD2 FZD3 FZD4 FZD7 FZR1 G3BP2 GAA GAB2 GABARAP GABARAPL2 GABBR1 GABPA GABPB1 GABPB2 GABRA2 GABRB2 GABRD GABRG1 GABRR1 GABRR2
GADD45B GADD45G GADL1 GAGE1 GAGE12C GAGE12D GAGE12E GAGE12F GAGE12G GAGE12H GAGE2A GAK GAL GAL3ST1 GAL3ST2 GAL3ST4 GALC GALK2 GALNS GALNT12 GALNT14 GALNT17 GALNT4 GALNT9 GALR1
GALR2 GALR3 GALT GANAB GAP43 GAPDH GAPVD1 GAR1 GARNL3 GART GAS2L1 GAS7 GAST GATA2 GATA3 GATA4 GATA5 GATA6 GATAD2A GATAD2B GATD1 GATM GBA2 GBF1 GBGT1
GBX1 GC GCA GCAT GCC1 GCFC2 GCK GCKR GCLC GCN1 GCNT1 GCNT2 GCNT3 GDAP1 GDF11 GDF15 GDF5 GDF6 GDF7 GDI1 GDI2 GDNF GDPD3 GDPD5 GDPGP1
GEM GEMIN4 GET3 GET4 GFAP GFER GFM1 GFOD2 GFPT1 GFRA2 GFRA4 GGA1 GGA2 GGA3 GGCX GGNBP2 GGT5 GGT6 GGT7 GHDC GHRHR GHSR GID4 GIGYF1 GIGYF2
GIMAP5 GIN1 GINM1 GINS1 GINS3 GIP GIPC1 GIPC2 GIPC3 GIPR GIT1 GJA1 GJA10 GJA3 GJA5 GJA8 GJA9 GJB1 GJB2 GJB6 GJB7 GJC1 GJC2 GJC3 GJD2
GJD4 GJE1 GK5 GKN1 GKN2 GLB1 GLB1L2 GLB1L3 GLDC GLDN GLG1 GLI1 GLI2 GLI3 GLIPR1 GLIS1 GLIS2 GLIS3 GLMP GLOD4 GLP1R GLP2R GLRA3 GLRX GLRX5
GLS GLT6D1 GLT8D1 GLT8D2 GLTPD2 GLUD1 GLYAT GLYATL1B GLYCTK GLYR1 GM2A GMCL1 GMCL2 GMDS GMEB2 GMFG GMIP GML GMPPA GMPPB GMPR GMPR2 GMPS GNA12 GNA14
